Organism: Mus musculus
Source: Rat Genome Database disease ontology annotations
Evidence codes: IAGP association of genotype and phenotype; ISO sequence orthology

Genes annotated directly (1):
- Prpf3 (pre-mRNA processing factor 3): IAGP from MouseDO; ISO from CTD; ISO from OMIM; 1 more

Disease: retinitis pigmentosa 18
A retinitis pigmentosa that has material basis in mutation in the PRPF3 gene on chromosome 1q21.
Identifier: DOID:0110356
Synonyms: PRPF3-related condition; PRPF3-RELATED DISORDERS; RP18
Parent terms: is a autosomal dominant disease; is a retinitis pigmentosa
